Organism: Homo sapiens
Source: DSigDB
Evidence: kinase inhibitor profiling, Kinome Scan panel

Targets (2):
- MAP2K1 (mitogen-activated protein kinase kinase 1): Kd 99.0 nM
- MAP2K2 (mitogen-activated protein kinase kinase 2): Kd 530.0 nM

Compound: AZD-6244/ARRY-886
